# Collecting Duct Carcinoma Of The Kidney

Organism: Homo sapiens
Source: Harmonizome dataset DisGeNET Gene-Disease Associations
Set type: disease
Association: gene-disease associations curated from genetic association studies
Measurement: genetic association by data aggregation from genome-wide association and other genetic association studies

Genes (159):
ACHE, ACY1, ADIPOQ, AHNAK, AKAP13, AKT1, ALAD, ALDH1A1, ALK, ALOX12B, ALOX5, AMACR, ANXA4, AP5M1, APAF1, APRT, ASB15, BAP1, BCHE, BIRC5, BIRC7, BTC, BTG3, CAPG, CARD11,
CASP2, CD274, CDKN2A, CNN2, CPQ, CRABP1, CRADD, CRYAB, CSMD3, CTSB, CTSD, CUL7, DAPK1, DES, DNHD1, EEF2, ELOC, ENPP3, EPAS1, ERBB2, FAAH2, FAM111B, FEZ1, FH, FLCN,
FLT1, FMN2, FPGT, GDF5, GEM, GJB1, GRB7, GSTM1, GSTP1, GSTT1, HARS1, HNF1A, HNF1B, HSPA9, HSPB1, HSPD1, IFNA2, IL13, IL2, IL4R, IL6, IL6R, INPP4B, KAT8, KCNMA1,
KDM5C, KEAP1, KIR2DL3, KIR3DL1, KRT19, KRT32, KRT7, KRT8, L1CAM, LAMB3, LDHB, LMAN2L, LRP1B, LRRK2, M6PR, MET, MGAM, MGAT3, MITF, MLLT10, MME, MPPE1, MSGN1, MTMR11, MTOR,
MUC1, MUC4, NAV3, NDRG1, NF2, NLRP12, OGG1, OR4C13, PAK1, PBRM1, PDHB, PDXDC1, PEBP1, PGK1, PIDD1, PIK3CA, PNKD, POMC, PRAME, PRCC, PRMT1, PTEN, PTGS2, PVALB, RELA,
RNF139, RPL14, RYR1, SCARB1, SDHB, SETD2, SFRP2, SHANK1, SI, SLC2A1, SLC49A4, SLC5A3, SLC7A11, SMARCB1, SOD2, SPTBN4, SYNE2, TAGLN2, TET2, TFE3, TGM2, TNFSF10, TP53, TSC1, UNC5C,
VCL, VDR, VHL, VIM, VMO1, YIPF3, ZNF536, ZNF765, ZNF804A

Link: https://www.disgenet.org/browser/0/1/0/C1266044
